acetylcholine signaling pathway via muscarinic acetylcholine receptors engaging G alphai protein family
Rattus norvegicus, Rat Genome Database Pathway Ontology annotations

Acetylcholine signaling via receptor type M2 and M4 primarily engages G alphai protein family resulting in inhibition of adenylate cyclases and reduction of intracellular cAMP. The receptors are expressed in various areas of the brain and the cell membrane of effector tissues. A special feature is their role as autoreceptors at the presynapse of cholinergic neurons.

Identifier: PW:0000856
Parent terms: is a acetylcholine signaling pathway via muscarinic acetylcholine receptor
Evidence codes: ISO sequence orthology

Genes annotated directly (4):
- Chrm2 (cholinergic receptor, muscarinic 2): ISO PMID:23841840
- Chrm4 (cholinergic receptor, muscarinic 4): ISO PMID:23841840
- Gnai1 (G protein subunit alpha i1): ISO PMID:23759942
- Gnai2 (G protein subunit alpha i2): ISO PMID:23759942
